Organism: Saccharomyces cerevisiae
Source: YeastEnrichr library GO Molecular Function 2018
Set type: genes annotated to a Gene Ontology molecular function

Genes (18):
- CBF1 (Cbf1p)
- MOT3 (Mot3p)
- SFL1 (Sfl1p)
- MCM1 (transcription factor MCM1)
- MED2 (Med2p)
- SUT1 (Sut1p)
- NRG2 (Nrg2p)
- NRG1 (transcriptional regulator NRG1)
- SKO1 (Sko1p)
- NRM1 (Nrm1p)
- UME6 (DNA-binding transcriptional regulator UME6)
- SUT2 (Sut2p)
- GTS1 (Gts1p)
- RGR1 (Rgr1p)
- CUP9 (Cup9p)
- SRB7 (Srb7p)
- CIN5 (Cin5p)
- PGD1 (Pgd1p)

Gene set: repressing transcription factor binding (GO:0070491)
